SEC23IP (Homo sapiens): relations recorded in MSigDB transcription factor motif sets

SEC23IP has its expression controlled by ARNT; ELK1; GABPA; GABPB2; MAX; MYC.